Organism: Homo sapiens
Source: GeneSigDB
Tissue: Leukemia
Study organism: Human
Platform: affy_U133A
Source paper: PMID 18722011, SuppTable2p1

Genes (65):
ACAT1, ACSM5, ADH5, ADH6, AGPAT1, ALG3, ALG8, AMPD1, ARSL, B4GALNT1, CDO1, CILP, CTNS, CYP1A2, CYP26A1, CYP2C18, CYP2C19, CYP2J2, DAO, DDX11, DMC1, DMWD, F13A1, FKBP1B, FMO4,
FST, FUT1, GAPDHS, GART, GFOD2, GLS, GMPR, GSTM5, HIBADH, ITIH5, IVD, KDM1A, KMT5A, LCT, LDHB, LPO, MCCC2, MDH2, MMP14, MOXD1, NFS1, NME6, NMNAT2, NNT, NQO1,
OPA1, PAX8, PFKM, PLA2G4B, PPME1, PRRC2B, PSAP, PTGS1, QTMAN, SLC27A3, SSBP1, STARD5, TAT, TDO2, UGT1A1

Signature: Leukemia_Sanchez-Guijo08_67genes
Supplementary Table 2p. Genes differentially expressed in Normal bone marrow (BM) samples and complete cytogenetic response (CCyR) chronic myeloid leukaemia (CML) samples; Genes involved in metabolism
